# TG(18:1(11Z)/18:4(6Z,9Z,12Z,15Z)/22:2(13Z,16Z))

Organism: Homo sapiens
Source: Harmonizome dataset HMDB Metabolites of Enzymes
Set type: metabolite
Association: protein-metabolite associations by manual literature curation
Measurement: association by literature curation

Genes (34):
- SLC27A1 (solute carrier family 27 member 1)
- DGAT2 (diacylglycerol O-acyltransferase 2)
- P4HB (prolyl 4-hydroxylase subunit beta)
- DGAT1 (diacylglycerol O-acyltransferase 1)
- CETP (cholesteryl ester transfer protein)
- LIPA (lipase A, lysosomal acid type)
- PNLIPRP1 (pancreatic lipase related protein 1)
- CPT2 (carnitine palmitoyltransferase 2)
- PNPLA4 (patatin like domain 4, phospholipase and triacylglycerol lipase)
- APOB (apolipoprotein B)
- APOA4 (apolipoprotein A4)
- APOA5 (apolipoprotein A5)
- PNPLA3 (patatin like domain 3, 1-acylglycerol-3-phosphate O-acyltransferase)
- APOC3 (apolipoprotein C3)
- LIPG (lipase G, endothelial type)
- MGLL (monoglyceride lipase)
- CEL (carboxyl ester lipase)
- LIPC (lipase C, hepatic type)
- MTTP (microsomal triglyceride transfer protein)
- PNLIP (pancreatic lipase)
- APOE (apolipoprotein E)
- MOGAT3 (monoacylglycerol O-acyltransferase 3)
- MOGAT1 (monoacylglycerol O-acyltransferase 1)
- PLB1 (phospholipase B1)
- APOA1 (apolipoprotein A1)
- CPT1B (carnitine palmitoyltransferase 1B)
- LIPE (lipase E, hormone sensitive type)
- CES1 (carboxylesterase 1)
- CPT1A (carnitine palmitoyltransferase 1A)
- MOGAT2 (monoacylglycerol O-acyltransferase 2)
- LIPF (lipase F, gastric type)
- LPL (lipoprotein lipase)
- CD36 (CD36 molecule (CD36 blood group))
- PNLIPRP2 (pancreatic lipase related protein 2 (gene/pseudogene))

Link: http://www.hmdb.ca/metabolites/HMDB49587
